# Brown adipocyte, Abdominal fat pad

Organism: Homo sapiens
Source: CellMarker 2.0
Tissue: Abdominal fat pad
Condition: normal

Marker genes (3):
- FABP4 (fatty acid binding protein 4): experiment (PMID 32355218)
- UCP1 (uncoupling protein 1): experiment (PMID 32355218)
- PDGFRα : experiment (PMID 32355218)

Cell Ontology: CL:0000449
Papers: Single-cell transcriptional networks in differentiating preadipocytes suggest drivers associated with tissue heterogeneity. Nature communications 2020 (PMID 32355218)
